Organism: Mus musculus
Source: miEAA, miRWalk GO mature

microRNAs (109):
- mmu-let-7a-5p
- mmu-let-7b-5p
- mmu-let-7c-5p
- mmu-miR-101a-3p
- mmu-miR-103-3p
- mmu-miR-106a-5p
- mmu-miR-106b-5p
- mmu-miR-10b-5p
- mmu-miR-122-5p
- mmu-miR-124-3p
- mmu-miR-125b-5p
- mmu-miR-126a-3p
- mmu-miR-126a-5p
- mmu-miR-128-3p
- mmu-miR-130a-3p
- mmu-miR-132-3p
- mmu-miR-133a-3p
- mmu-miR-133b-3p
- mmu-miR-134-5p
- mmu-miR-136-5p
- mmu-miR-137-3p
- mmu-miR-138-5p
- mmu-miR-139-5p
- mmu-miR-140-5p
- mmu-miR-141-3p
- mmu-miR-142a-3p
- mmu-miR-143-3p
- mmu-miR-145a-5p
- mmu-miR-146a-5p
- mmu-miR-148a-3p
- mmu-miR-149-5p
- mmu-miR-153-3p
- mmu-miR-155-5p
- mmu-miR-15a-5p
- mmu-miR-16-5p
- mmu-miR-17-5p
- mmu-miR-181a-5p
- mmu-miR-182-5p
- mmu-miR-185-5p
- mmu-miR-18a-5p
- mmu-miR-190a-5p
- mmu-miR-192-5p
- mmu-miR-196a-5p
- mmu-miR-19b-3p
- mmu-miR-1a-3p
- mmu-miR-200a-3p
- mmu-miR-200b-3p
- mmu-miR-200c-3p
- mmu-miR-203-3p
- mmu-miR-204-5p
- mmu-miR-206-3p
- mmu-miR-20a-5p
- mmu-miR-210-3p
- mmu-miR-214-3p
- mmu-miR-215-5p
- mmu-miR-216a-5p
- mmu-miR-218-5p
- mmu-miR-219a-5p
- mmu-miR-223-3p
- mmu-miR-23a-3p
- mmu-miR-23b-3p
- mmu-miR-24-3p
- mmu-miR-26a-5p
- mmu-miR-26b-5p
- mmu-miR-27a-3p
- mmu-miR-27b-3p
- mmu-miR-296-5p
- mmu-miR-297a-5p
- mmu-miR-298-5p
- mmu-miR-301b-3p
- mmu-miR-30a-5p
- mmu-miR-30b-5p
- mmu-miR-30c-5p
- mmu-miR-30d-5p
- mmu-miR-30e-5p
- mmu-miR-31-5p
- mmu-miR-320-3p
- mmu-miR-324-3p
- mmu-miR-326-3p
- mmu-miR-339-5p
- mmu-miR-340-5p
- mmu-miR-34a-5p
- mmu-miR-34b-5p
- mmu-miR-34c-5p
- mmu-miR-362-5p
- mmu-miR-363-3p
- mmu-miR-375-3p
- mmu-miR-3960
- mmu-miR-425-5p
- mmu-miR-429-3p
- mmu-miR-433-3p
- mmu-miR-449a-5p
- mmu-miR-451a
- mmu-miR-466h-5p
- mmu-miR-470-5p
- mmu-miR-471-5p
- mmu-miR-486a-5p
- mmu-miR-494-3p
- mmu-miR-495-3p
- mmu-miR-503-5p
- mmu-miR-541-5p
- mmu-miR-709
- mmu-miR-7578
- mmu-miR-758-3p
- mmu-miR-7b-5p
- mmu-miR-9-5p
- mmu-miR-92a-3p
- mmu-miR-93-5p
- mmu-miR-96-5p

microRNA set: GO0043565 sequence specific dna binding
